Organism: Homo sapiens
Source: MSigDB 2026.2.Hs, GO biological process

Members (70):
- ABL1 (ABL proto-oncogene 1, non-receptor tyrosine kinase)
- CHD3 (chromodomain helicase DNA binding protein 3)
- CHD4 (chromodomain helicase DNA binding protein 4)
- DHX36 (DEAH-box helicase 36)
- EIF2AK2 (eukaryotic translation initiation factor 2 alpha kinase 2)
- ESRRB (estrogen related receptor beta)
- FOXC1 (forkhead box C1)
- FZD1 (frizzled class receptor 1)
- GATAD2A (GATA zinc finger domain containing 2A)
- GATAD2B (GATA zinc finger domain containing 2B)
- GDNF (glial cell derived neurotrophic factor)
- GSK3B (glycogen synthase kinase 3 beta)
- HDAC1 (histone deacetylase 1)
- HDAC2 (histone deacetylase 2)
- HES1 (hes family bHLH transcription factor 1)
- HES5 (hes family bHLH transcription factor 5)
- HNRNPU (heterogeneous nuclear ribonucleoprotein U)
- HOXB4 (homeobox B4)
- HSPA9 (heat shock protein family A (Hsp70) member 9)
- ITCH (itchy E3 ubiquitin protein ligase)
- JAG1 (jagged canonical Notch ligand 1)
- KAT5 (lysine acetyltransferase 5)
- LBH (LBH regulator of Wnt signaling pathway)
- LTBP3 (latent transforming growth factor beta binding protein 3)
- MBD3 (methyl-CpG binding domain protein 3)
- METTL3 (methyltransferase 3, N6-adenosine-methyltransferase complex catalytic subunit)
- MIR146A (microRNA 146a)
- MIR302B (microRNA 302b)
- MIR372 (microRNA 372)
- MTA1 (metastasis associated 1)
- MTA2 (metastasis associated 1 family member 2)
- MTA3 (metastasis associated 1 family member 3)
- MTCH2 (mitochondrial carrier 2)
- N4BP2L2 (NEDD4 binding protein 2 like 2)
- NELFB (negative elongation factor complex member B)
- NFE2L2 (NFE2 like bZIP transcription factor 2)
- NKX2-5 (NK2 homeobox 5)
- NOTCH1 (notch receptor 1)
- NR5A2 (nuclear receptor subfamily 5 group A member 2)
- NR6A1 (nuclear receptor subfamily 6 group A member 1)
- NSUN2 (NOP2/Sun RNA methyltransferase 2)
- NUDT21 (nudix hydrolase 21)
- OCIAD1 (OCIA domain containing 1)
- OSM (oncostatin M)
- PDGFRA (platelet derived growth factor receptor alpha)
- PRICKLE1 (prickle planar cell polarity protein 1)
- PRKDC (protein kinase, DNA-activated, catalytic subunit)
- PTN (pleiotrophin)
- PUS7 (pseudouridine synthase 7)
- RBBP4 (RB binding protein 4, chromatin remodeling factor)
- RBBP7 (RB binding protein 7, chromatin remodeling factor)
- RBM24 (RNA binding motif protein 24)
- REST (RE1 silencing transcription factor)
- SETD1A (SET domain containing 1A, histone lysine methyltransferase)
- SIRT6 (sirtuin 6)
- SLC4A11 (solute carrier family 4 member 11)
- SMYD5 (SMYD family member 5)
- SOX5 (SRY-box transcription factor 5)
- SOX6 (SRY-box transcription factor 6)
- SOX9 (SRY-box transcription factor 9)
- SP7 (Sp7 transcription factor)
- TBX5 (T-box transcription factor 5)
- TCF15 (transcription factor 15)
- TGFB2 (transforming growth factor beta 2)
- TGFBR2 (transforming growth factor beta receptor 2)
- TMSB4X (thymosin beta 4 X-linked)
- TRIM6 (tripartite motif containing 6)
- WNT3 (Wnt family member 3)
- YTHDF2 (YTH N6-methyladenosine RNA binding protein F2)
- ZFP36L2 (ZFP36 like 2 zinc finger CCCH-type)

Gene list: GOBP_REGULATION_OF_STEM_CELL_DIFFERENTIATION
regulation of stem cell differentiation
Exact source: GO:2000736
